Organism: Schizosaccharomyces pombe
Source: PomBase single-locus phenotype annotations

Genes whose perturbation gives this phenotype (3):
- dcr1 (dicer): dcr1delta (deletion, Other) PMID:21847092; dcr1delta (deletion, transcript expression level) PMID:15947136; dcr1-SHSS (amino_acid_mutation, Not assayed or wild type, Other) PMID:21847092
- rpb2 (DNA-directed RNA polymerase II subunit Rpb2): rpb2-m203 (amino_acid_mutation, Not assayed or wild type, transcript expression level) PMID:15947136
- swi6 (heterochromatin (HP1) family chromodomain protein Swi6): swi6delta (deletion, transcript expression level) PMID:19111658

Further genes annotated to more specific terms (14):
ago1 arb1 cdc20 chp1 clr4 dri1 dsh1 ers1 hsp90 mas5 prp16 rdp1 stc1 tas3

Phenotype: centromeric outer repeat transcripts absent
An RNA metabolism phenotype observed in the vegetative growth phase of the life cycle in which RNAs transcribed from the centromere outer repeat region are absent.
Identifier: FYPO:0000273
Synonyms: centromere outer repeat transcripts absent; centromeric outer repeat transcripts absent during vegetative growth; centromeric outer repeat-derived transcripts absent
Parent terms: is a decreased centromeric outer repeat transcript level; is a RNA absent from cell during vegetative growth
Child terms with annotated genes: centromeric outer repeat transcript-derived siRNA absent (15)
